congenital myasthenic syndrome 12
Homo sapiens, Rat Genome Database disease ontology annotations

A congenital myasthenic syndrome characterized by autosomal recessive inheritance of onset of proximal muscle weakness in the first decade that generally responds well to acetylcholinesterase inhibitor treatment that has material basis in homozygous or compound heterozygous mutation in the GFPT1 gene on chromosome 2p13.

Identifier: DOID:0110660
Synonyms: CMS12; CMSTA1; congenital myasthenia 12 with tubular aggregates; Myasthenic Syndrome, Congenital, with Tubular Aggregates 1
Parent terms: is a autosomal recessive disease; is a congenital myasthenic syndrome
Evidence codes: IAGP association of genotype and phenotype; ISS sequence or structural similarity

Genes annotated directly (1):
- GFPT1 (glutamine--fructose-6-phosphate transaminase 1): IAGP from ClinVar; IAGP from OMIM; IAGP from ClinVar PMID:16199547; 8 more
